Organism: Mus musculus
Source: Enrichr library MGI Mammalian Phenotype Level 4 2024
Set type: genes associated with a phenotype
Resource: http://www.informatics.jax.org/

Genes (17):
CCL13, Dlg2, Gabbr2, Gria2, Homer1, Mc1r, Mecp2, Ngf, Oprl1, Oprm1, P2rx3, Pdyn, Pomc, Prx, Rgs4, Slc12a5, Tacr1

Set: Abnormal Touch/ Nociception MP:0001968
